Disease: fragile X-associated tremor/ataxia syndrome
Species: Homo sapiens
Database: Rat Genome Database disease ontology annotations
Description: A X-linked hereditary ataxia that is characterized by adult-onset progressive intention tremor and gait ataxia, has material basis in expanded trinucleotide repeat of the FMR1 gene that results in a toxic gain of function of FMR1 RNA.
Identifier: DOID:0050879
Synonyms: Fragile X Tremor Ataxia Syndrome; FXTAS; FXTAS syndrome
Parent terms: is a X-linked hereditary ataxia; is a fragile X syndrome; is a Tremor
Evidence codes: EXP inferred from experiment; IAGP association of genotype and phenotype; IMP mutant phenotype; ISO sequence orthology; ISS sequence or structural similarity

Genes annotated directly (2):
- FMR1 (fragile X messenger ribonucleoprotein 1): EXP from CTD PMID:27385396; IAGP from ClinVar; IAGP from OMIM; 3 more
- SOD1 (superoxide dismutase 1): ISO PMID:24418349
